Phenotype: normal duration of protein localization to cell division site
Species: Schizosaccharomyces pombe
Database: PomBase single-locus phenotype annotations
Description: A cell phenotype observed in the vegetative growth phase of the life cycle in which the duration of localization of a protein to the site of cell division is normal (i.e. indistinguishable from wild type).
Identifier: FYPO:0006007
Synonyms: normal duration of protein localisation to cell division site; normal duration of protein localization to cell division site during vegetative growth
Parent terms: is a normal protein localization during vegetative growth

Genes whose perturbation gives this phenotype (1):
- gef1 (RhoGEF for Cdc42 (Gef1)): gef1delta (deletion, microscopy) PMID:26941334
